Viverra zibetha: curated Gene Ontology annotations
Source: UniProt-GOA
Evidence codes: ISS sequence or structural similarity

mitochondrial inner membrane (cellular component, GO:0005743)
- MT-CYB (Cytochrome b): located in, ISS
